Compound: CLODRONIC ACID
Species: Homo sapiens
Database: DGIdb

Targets (11):
- MYOD1 (myogenic differentiation 1): NCI
- SLC17A9 (solute carrier family 17 member 9): inhibitor; GuideToPharmacology
- SLC25A4 (solute carrier family 25 member 4): TTD, TdgClinicalTrial
- BGLAP (bone gamma-carboxyglutamate protein): NCI
- SLC25A5 (solute carrier family 25 member 5): TdgClinicalTrial
- CCL4 (C-C motif chemokine ligand 4): NCI
- PIN1 (peptidylprolyl cis/trans isomerase, NIMA-interacting 1): DTC
- PLAU (plasminogen activator, urokinase): NCI
- IL1B (interleukin 1 beta): PharmGKB
- SLC25A6 (solute carrier family 25 member 6): TdgClinicalTrial
- VDR (vitamin D receptor): PharmGKB
